# Id2 (inhibitor of DNA binding 2)

Organism: Mus musculus
Source: ChIP-Atlas target genes
Method: ChIP-seq peaks within 1 kb of the transcription start site, averaged over public experiments; at most 1,000 genes are listed

Genes ranked by mean peak score (998):
Ehmt1, Sdf4, B3galt6, Sprtn, Exoc8, Sugp2, Armc6, Rab35, Psma2, Mrpl32, Ubr4, Xpo5, Polh, Nadk, Upf1, Rab3gap2, Txnl4a, Naa12, Mrs2, Stx12, Herc4, Sspn, Cog6, Cc2d1a, Brme1,
Tubd1, Rps6kb1, Rnf38, Srrm1, Dffb, Cep104, Alas1, Pgk1, Phf12, Sppl2b, Lsm7, Zbtb41, Slc9d1, Dcun1d2, Cdc34, Sae1, Tmed4, Yeats4, Spg7, Zc3h14, Gmcl1, Cop1, Pomt1, Sfi1, Crtc1,
Safb2, Safb, Hp1bp3, Rdm1, Wipi2, Actn4, Pxk, Ralgapb, Prim1, Tm9sf2, Mpp7, Pola2, Alkbh5, Preb, Clcn4, Haspin, Arpc1a, 2310061I04Rik, Tmx3, Rab33b, Hinfp, Cep295, Mga, Mettl22, Acaa1a,
Brap, Acad10, Srsf1, Xtbd1, Kpna1, Dynlt2a2, Dynlt2a3, Ube2v1, Rab18, 3110040N11Rik, Snx18, Celsr3, Gcfc2, Bpnt1, Gdpd1, Msra, Man1b1, Cep85, Ndrg3, Palb2, Dctn5, Ermardl2, Gars1, Dtx2, Tada2b,
Stag3, Rock1, Gpc2, Cfap184, Tcte3, Lrrc59, Sdha, Ccdc127, Pgrmc2, Pabir1, Ermard, Usp10, Dync1li1, Pitpnb, Mrpl12, Morc3, Pdia5, Rapgef6, Ccser2, Nup50, Garin5a, Emc10, Cherp, Zbtb21, Tsen54,
Cdc7, Mtrr, Fastkd3, Zcwpw1, Nr1d1, Pkmyt1, Pds5b, Mis18a, Bcas2, Zfp638, Bbs2, Hjurp, A730008H23Rik, H3c6, Ermardl1, Tmem170b, Mbtps1, Zfp12, Eif3a, Pan3, Bag6, Ndufb10, Npas4, Lipt2, B230219D22Rik,
Spdye4b, Rbak, Ppp1r8, Wwp1, Ino80c, Tob1, Wdsub1, Palld, Pithd1, Tmem181a, Yipf2, Timm29, Ppp6r1, Echdc1, Ints13, Fgfr1op2, Kansl3, Ppil4, Rbbp8nl, Ube2z, Odad4, Dpf2, Cacng2, Tmem39a, Lamtor3,
Uqcrc1, Tigd5, Smarca4, Exosc6, Eef1d, Slc39a10, Heatr5a, Ankrd26, Trappc9, Ints3, Vgll4, Eps15l1, Ptk2, Atl3, Zfp784, Sdhaf4, Tmem120b, Dus1l, Eps15, Dazap1, Golga1, Rapgef1, Mink1, Ints10, Kat2a,
Zbtb43, Hsf1, Bop1, H4f16, Gm13290, Gm13289, Gm13285, Polrmt, Mrps23, Ctcf, Kdm1a, Nae1, Ca7, Tmem127, Ciao1, Zfp94, Anapc11, Alyref, Vdac3, Kctd13, Stag1, Cenpu, Zmym1, Thap12, Atxn7l2,
Arf1, Zcchc4, Cyrib, Rab8a, Akap8, Rad23a, Nomo1, Dnajc11, Ccna2, Magi1, Lrrc8b, Banp, Oxnad1, Mmaa, Dph3, Pstk, Nudt9, Fam177a2, Fam177a, Snw1, Naa50, Atp6v1a, P4ha1, Syngr1, Otulin,
Mtg1, Mrpl58, Sgms1, Tex2, Dhrs13, Pafah2, Ipmk, Nme1, Homer3, Srp19, H4c18, Usp42, Stau1, Wdr45b, Rbsn, Ncbp3, Rnf149, Hilpda, Rad23b, Mtmr7, Kras, Grb2, Fam98a, Mrps16, Gpr19,
Tbc1d24, Exoc2, Cog2, Castor2, Polr2c, Ncam1, Rab5if, Ptpa, Marchf8, Gm3667, Crat, Tex19.1, Retreg2, Cnppd1, Phlda3, Fut10, Rubcn, Psmd3, Opa1, Kmt5b, Fyttd1, Clptm1l, Lsm11, Spg11, Ero1a,
Slc27a4, Dpy19l4, Ccdc171, Atp6v0d1, Snap23, Ccdc93, Mtmr2, Mbd1, Ciao3, Mrnip, Cant1, Selenoi, Ndfip2, Coq2, Mepce, Cc2d1b, Mrpl9, Errfi1, Sumf2, Slc48a1, Mrpl54, Gm13276, Trnau1ap, Foxk2, Akap1,
Uso1, Mtmr14, G3bp2, Eri1, Msl2, Zfp963, Sav1, Ppp2cb, Mycbp, Mrps26, Khdrbs1, Ipo9, Hdac4, Gtf3a, Gm13287, Gm13275, Erlin1, B3galnt2, Ubxn7, 2300009A05Rik, Stx16, Edf1, Wnk1, Vps13c, Synm,
Capza2, Gpatch8, Cops8, Tex30, Rnf115, Rap2b, Polr3c, Pgap1, Atl2, Pum2, Gm13288, Snap47, Nudt3, Mapt, Jmjd4, Fbxo42, Tpt1, Tmem106c, Fyco1, Agfg1, Tradd, Fbxl8, Dgat1, Usp12, Gtf2h2,
Tubg1, Retreg3, Mrpl39, Gtf3c1, Katnip, Plekha8, Smap1, Cwc22, Chmp2a, Tmx1, Prelid3b, Uchl5, Ro60, Mrpl49, Mfhas1, Marchf7, Fau, Acad12, Htra2, Stk24, Dusp22, Amt, Vars2, Zfp398, Iqcc,
Ifnz, Hgs, Cdk10, Arl16, Xkr7, Nprl3, Dcp1a, Rabif, Atp5mj, Tent4a, Polr2j, Cfap410, Barhl1, Ehd1, Alyref2, Zfp318, Tdp2, Prpf3, Kdm3a, H4c4, Cfap97, Cdt1, Cblc, Acot13, Map4k1,
Eif3k, Pgbd5, Rnf7, Pabpc4, Mthfd1, Clpx, Pdrg1, Gm13272, Dsn1, Nob1, Tex14, Pde8a, Cep135, Arfgap1, Rfc1, Rab14, Pgs1, Igf1r, Abcd4, 2310033P09Rik, Zbtb17, Tjp3, Snx7, Sgta, Polr2a,
Xpo7, Stx1a, Dpy30, Mfap3l, Ctnnb1, Tfrc, Nfat5, Gorasp2, Zfta, Thop1, Scrt1, Endov, Ap3b1, Csk, Wdr70, Smurf2, Slc44a2, Rfxank, Mef2bl, Elac1, Borcs8, Atp5mc2, Zfp433, Taf4, Gm32687,
Enpp4, Birc5, Slc9a1, H3c11, Gm2237, Dagla, Pdcd5, Mrpl45, Disp2, Alg8, Tnks2, Cox5b, Ccdc110, Mllt1, Lgals8, Hmgxb3, Mettl18, Dhx8, BC055324, Vapb, Zfp148, Tmem116, H1f2, Erp29, B4galt7,
Spag9, Mob4, Lig4, Akap10, Srp68, Sec61a1, Zbtb10, Wiz, Vps13a, Tbc1d7, Rpl7l1, Ncaph, Lnpep, Klhdc4, Kdf1, Gm42323, Fam171a1, Tmem54, Fam8a1, Eif4h, Dot1l, Taf1a, Hdac2, Taf9, Sec31a,
Rundc3a, Rad17, Gpam, BC004004, Ak6, Napg, Kctd6, Hnrnph1, Hipk3, Hibadh, Fitm2, Sucla2, Smg9, Lrrc32, Zfp213, Susd6, Man2b2, Fnbp4, Ufl1, Rad21, Fbxl5, Tsfm, Mif4gd, Gins3, E2f6,
Coil, Mlh3, Mier3, Kif2a, Eid2b, Ap2a2, Usp21, Srrd, Patl1, Hps4, Trmt2a, Ranbp1, Otud7b, Etnk1, Thumpd3, Sec22b, Sde2, Keap1, Mettl8, Mapk14, Dcaf17, Cnot8, Adss, Aacs, Zcwpw2,
Vps37d, Mcrip1, Azi2, Ncbp2, Ksr2, Ncbp2as2, Tmem201, Gtf2f2, Glrx3, Casz1, Tubgcp3, Nhlrc1, Ncoa3, Lats2, Bend3, Zfp664, Sh3gl1, Ptar1, Nop14, Grk4, Faf1, Ext2, Ccdc92, Ak1, Meaf6,
Hcrt, Cdc73, Tead1, Odc1, Map2k7, Kifap3, Dcaf10, Stard7, Sars1, Rufy3, Prmt6, Gtf3c6, Dnm1, Zmym4, Taok1, Pcmt1, Mettl9, Hs6st1, Exosc8, Alg5, Wwox, Samhd1, Zfp800, Mfsd8, Map3k4,
Cnp, C2cd5, Ranbp2, Mbd3, 2900026A02Rik, Tmem134, Tdp1, Rab10, Fgfr2, Cyb5r4, Aip, Xrcc2, Rpl36, Prmt2, Ndufab1, Ndufa9, Mcrs1, Brca2, Usp3, Selenot, Prmt3, Mterf1a, Dhx34, Ankrd50, Phax,
Fam227b, Dtwd1, Aldh7a1, Tsen15, Per2, Nploc4, Nipsnap2, Mterf1b, Mlst8, Erdr1x, Cldn7, Chmp2b, Becn1, Ythdf2, Tsacc, Tmed3, Tcn2, Rnf216, Rnd3, Mgat5b, Gtf2a1, Epn3, Cisd3, Cct3, Arid3a,
Stk38, Slc30a4, Parp2, Cdc50a, Abca3, Abca17, Zfp119a, Zfp11, Smim11, Smdt1, Nr1d2, Dennd5a, Fadd, Thoc1, Vcf1, Mtnap1, Unc5b, Rpap1, Noc4l, Ezh1, Enc1, Ddx51, Acp1, Vps36, Sertad3,
Kdm3b, Bptf, Specc1l, Slc35e3, Sec24c, Ppib, Pip4k2a, Nfyc, Golga4, Cpsf1, Zfp41, Zfp280d, Pink1, Mthfsd, Kcnh1, Hif3a, Eapp, Commd5, Pcca, Mmgt2, Lrrc75a, Hnrnpa1, Hebp2, Egln1, Cbx5,
Bola3, Acp2, Xpa, Trappc5, Sec24a, Sec14l1, Rbm17, Ppp1ccb, Ppp1cc, Plekha1, Klc3, Katna1, Drg2, Tmem254, Spock1, Map7, Lifr, Kxd1, Gm33989, Erbb3, Abca2, Ywhag, Sars2, Rnaset2b, Rnaset2a,
Nrf1, Mrps12, Cdc42bpb, Cbl, Zfyve9, Sf3a3, Mafg, Camsap2, Pgpep1, Tbca, Strbp, Ovol2, Ift46, Chd8, Scrib, Ralgapa2, Eif2s2, Chgb, Arl8b, Wipf2, Tti1, Tcf25, Rps10, Rprd1b, Rnf8,
Rabl6, Pgam1, Txndc11, H2ac19, H2ac18, Dvl3, Cmtr1, Slc66a1, Kif16b, Akr7a5, AU041133, Zmynd19, U2af1, Rcc1, Pls1, Mtf2, Donson, Ccdc62, Acadl, Tarbp1, Polr2f, Slx9, Cep120, Adprs, 1700088E04Rik,
Tomm22, Tmf1, Rfc2, Prcd, Ppp1r2, Ndufa6, H3c2, Fbxo5, Bicdl1, Zfp637, Edem2, Zbtb40, Yif1b, Slc38a10, Pten, Kash5, Cstf1, Ccdc43, Aurka, Aspscr1, Znrf1, Wdhd1, Usp16, Socs4, Smyd3,
Nat10, Fra10ac1, Rrm2, Rnf170, Hook3, Arpc3, A430005L14Rik, Txndc9, Rbm45, Pank2, Nlrx1, H3c7, Eif5b, Eif2b3, Ankrd46, Snrnp27, Rbm47, H1f4, Tram1, Spop, Rasal2, Ptpre, Pccb, Cisd1, 5730455P16Rik,
Xrn1, Slc38a12, Sdc4, Scaf8, Nup107, Nat9, Kcnn2, Washc1, Birc2, Bcam, Tfb2m, Naa40, Ints2, Fbxo31, Cnst, Uqcr11, Sympk, Sf3a2, Rab23, Plekhj1, Hdgf, Foxa3, Akap13, Aff1, Tmem198b,
Tatdn3, Nsl1, Msh3, Dnajc14, Dhfr, Nup54, H4c17, Gon4l, Cisd2, Cct4, Zbtb26, Rabgap1, Psmd9, Parp6, Nsf, Map1lc3b, Hsp90aa1, H2-DMa, Cbx1, Brd2, Zfp609, Ttc4, Tm9sf3, Pcbp1, Kif2c,
H3c4, Arl14ep, Abhd14b, Abhd14a, Prom2, Pop7, Gtf3c5, Ccdc107, Ssu72, Eid2, Ddx46, D030056L22Rik, Ap3m2, Actr3, Ube2n, Hoxa1, H2bc22, H2ac22, Gnb1l, Fam220a, Tead4, Saysd1, Rnf43, Rhot1, Rgs9,
Rflnb, Mvd, Iqch, Atp5f1d, Abhd13, Aagab, Skic3, Rnf130, Nkiras2, Gtf2b, Dusp12, Ctnna3, BC048403, Atxn2l, Arsk, Zc3h15, Vamp9, Ube2g2, Rnf141, Rabep1, Pacc1, Kif3b, Hbs1l, Emc7, Dynll2,
Cyth1, Comtd1, Utp15, Stk25, Snx17, Sart1, Rerg, Msx2, Mrpl1, Glra1, Eif2b4, Ehd2, Cdc37l1, Ccbe1, Ankra2, Akip1, AI429214, Zdhhc23, Tssk6, Spata20, Rnf187, Ndufa13, H4c9, Cdpf1, Atp6v1c1,
Zfp382, Uba2, Slc18a1, Serf2, Icmt, Eftud2, Dnajc3, Chmp3, Dnaaf19, Atp6v1b2, Yme1l1, Ube2d2a, Tomm20, Tmem222, Prep, Park7, Nudt15, Narf, Mastl, Map3k5, Daglb, Cpm, Chuk
